Compound: Dronabinol
Species: Homo sapiens
Database: DSigDB
Evidence: PubChem bioassay activity

Targets (3):
- AHR (aryl hydrocarbon receptor): AhR Potency (uM) 7.94208 uM; Potency 9.4392 uM
- CYP19A1 (cytochrome P450 family 19 subfamily A member 1)
- TDP1 (tyrosyl-DNA phosphodiesterase 1): Potency 21.136 uM
